Organism: Mus musculus
Source: miEAA, SM2miR mature

microRNAs (1):
- mmu-miR-302b-3p

microRNA set: Acetaminophen
